Organism: Mus musculus
Source: ChIP-Atlas target genes
Method: ChIP-seq peaks within 1 kb of the transcription start site, averaged over public experiments; at most 1,000 genes are listed

Genes ranked by mean peak score (1000):
Npas4, Vstm2l, Cacng2, Utp20, Trmt61a, Hspa12a, Eno4, Tsr3, Gnptg, Xkr7, Scrt1, Mettl1, Eef1akmt3, Gar1, Scfd2, Gle1, Crnkl1, Cfap61, Vps33a, Golga7b, Sugp2, Armc6, Pcx, Cfap298, Rrp12,
Ccng2, Nme1, Dph1, Fbxw9, Chlsn, Celsr3, Adh5, Kif2c, Cpeb4, Yif1a, Klhl18, Kif9, Ebna1bp2, Cfap57, Nol12, Amdhd2, Ap5z1, Washc2, Tfip11, Dhx16, Smyd5, Trip4, Iqsec3, Mcph1, Lrr1,
Pex19, Dynlt2a2, Dynlt2a3, Thg1l, Cpsf1, Urb1, Ttc27, Pyroxd1, Gpatch4, Stk11ip, Tcte3, Ermardl2, Zfpl1, Cdca5, Rbks, Babam2, Polr3b, Ccs, Ccdc87, Erlin2, Hjurp, A730008H23Rik, Taf1a, Dhx33, Yars1,
S100pbp, Ermardl1, Fbxo5, Tcp11l2, Ccdc57, Ptdss2, Dscc1, Nek2, Ubn2, Fancd2, Emc3, Slc25a26, Pms2, Aimp2, 1700030J22Rik, Tma16, Glra1, Foxj1, Ift88, Heatr1, Fam161b, Coq6, Mib2, 9130401M01Rik, Gtf2h3,
Eif2b1, Naa40, Rtbdn, Pierce2, Ccpg1, Synj1, Rpl22, Mcm7, Elmod2, Cep162, Ap4m1, Rrp15, Utp25, Mfsd1, Wdr4, Lamtor3, Rnf166, Ctu2, Bloc1s1, Srgap2, Fam72a, Nucleolin, Bbs5, Prkar1b, Zfp81,
Gpn3, Fam216a, Dnaaf5, Stx16, Marchf8, Tmem150a, BC048403, Ltv1, Pomt2, Gstz1, Nol8, Cenpp, Lztfl1, Actr6, Wdr74, Cyb5r4, Pisd, Iqgap3, Knop1, Iqck, Rrp7a, Hspbp1, Wdfy1, Diablo, Csnk1g1,
Atp6v0d1, Ermard, Psme3, Wdr27, 1600012H06Rik, Mdn1, Hrob, Nppb, Crip2, Dpp7, Zfp113, Pofut2, Ubxn11, Espl1, Wdr81, Barhl1, Pprc1, Zhx1, Tef, Nup85, Rpusd2, Thada, Tom1, Rrm2, Sirt7,
Washc5, Nsmce2, Cmss1, Commd4, Rnf14, Polr1b, Kif20b, Mks1, Ankrd42, Pemt, Dhx37, Armc7, Znhit6, Slc39a3, Hgs, Arl16, Rfxank, Mef2bl, Borcs8, Gins3, Sdad1, Heatr3, Cenpu, Ptges2, Trp53inp1,
Noc3l, Sirt3, Psmd13, Llph, Stat3, Nr1h2, Zfp688, Nup93, Psmd3, Bub1, Unc13a, Esco2, Usp2, Tecpr2, Cinp, Cenpf, Gba1, Sepsecs, Anks3, Dnaaf8, Rundc1, Ptges3l, Smc2, Anapc10, Abce1,
Rbm34, Neurl2, Ctsa, Gpatch1, Nr1d2, Afmid, Mrps15, Aopep, Ciao3, Lsm5, Hsf1, Bop1, Edem2, Crebrf, Ttc13, Arv1, Mrpl12, Sgo2a, Ndc80, Polq, Pou2f1, Flad1, Depdc1b, Atp6v0e, Mtfr2,
Usp20, BC005624, Npdc1, Clcn7, Dffb, Cep104, Afg2a, Nudt6, Kmt2c, Zzef1, Cyb5d2, Vps11, Trip12, Fbxo36, Bard1, Gtf3c4, Ddx31, Prr3, Gnl1, Tatdn3, Nsl1, Haspin, Mapk8ip2, Shq1, Rer1,
Morn1, Sec31a, Ulk4, Zfyve1, Tsnaxip1, Ranbp10, Slc25a32, Dph5, Dcaf13, Scamp4, Adat3, Tmbim4, Ddx55, Srd5a1, Nsun2, Klhl24, Kctd9, Cdca2, Chfr, Ccne2, Hcfc2, Timm9, 2700049A03Rik, Matcap2, Tfb2m,
Cnst, Cstf1, Aurka, Tctn1, Mrm1, Rangap1, Washc1, Spcs1, Glt8d1, Vmac, Ndufa11, Fam222a, Rnmt, Mims1, Mecr, Wdr47, Slf2, Ttk, Mtmr6, Ube2f, Nufip1, Gpalpp1, Mtg1, Fam161a, Bcas3,
Usp36, Kif20a, Brd8, Nup133, Zpr1, Med18, Slbp, Tigd5, Eef1d, Vps33b, Rad51ap1, Ferry3, Poc5, Sft2d1, Ogdh, Lca5l, Snx15, Rbm19, Ift22, Pxk, Chchd6, Dnajc16, Coq5, Epg5, Atp6v1h,
Ccna2, Natd1, Pdss1, Qsox2, Hmox1, Get1, Rcl1, Ckap2l, Nfat5, Acox3, Trmo, Wdr90, Lamp1, Dync2i2, Sumf1, Ddx18, Spout1, Gabarapl2, Trmt6, Mcm8, Shcbp1, Birc5, Nop2, Ubxn1, Ccdc86,
Vti1b, Prpf38a, Orc1, Pip4k2c, Nme2, Rabl2, Tbrg4, Cluh, Cnpy3, Urb2, Taf5l, Ttf1, Prepl, Noc4l, Ddx51, Camkmt, Mien1, Ap1m1, Trnt1, Rhebl1, Mthfr, Clcn6, Tmem203, Ndor1, Secisbp2,
Wee1, Cog7, Ppp1r7, Pask, Nat10, Wdr36, Rab39a, Bicdl1, Ddx21, Atosa, Saxo2, Efl1, Cct2, Naa25, Med27, Chmp1b, Kmt5b, Pbk, Kyat1, Ddx20, Rbm48, Pex1, Adprs, Nfx1, Tonsl,
Pold3, Lss, Fbxo8, Cep44, Rpf2, Nr2c2ap, Ccdc30, Nek4, Psmc3ip, Pwp2, Trmt44, Cfap20, Apmap, Atad3a, Pts, Palb2, Dctn5, Slc12a9, Ino80, Drc2, Mtx1, Zfp729a, Gne, Rab28, Chgb,
Mycbp, Zfp101, Ttc21a, Gorasp1, Timm13, Unc50, Coa5, Kiz, Colgalt1, Thbs3, Pigw, Myo19, Grin1, Sass6, Slc9d1, Dcun1d2, Eif2b3, Pusl1, Acap3, Ap3s2, Snapc4, Abcb6, Qtrt1, Ubfd1, Ears2,
Wdr18, Aacs, Wdr3, Dpp3, Eri3, Rpl30, Mthfd2, Tpx2, Ins1, Aatf, Exoc2, Anln, Polr3d, Kif15, 1110059G10Rik, Riok1, Cage1, Slc36a1, Fam76a, Atp6v0b, Uqcc3, Whr1, Dxo, Naxd, Fam174c,
Eif4a3, Alg1, Uba5, Snx1, C1qbp, Acad11, Fsip1, E2f2, Riok2, Pgd, Nol9, Nolc1, Inip, Hps3, Shb, Oga, Rtf2, Wars2, Kti12, Haus5, Lmbr1l, Tsen15, Vta1, Neu1, Ccar2,
Vars1, D17H6S56E-5, Med11, Uhrf1, Cenpe, Fitm2, Ift52, Ostm1, Tas1r1, Anapc5, Cep128, Armc9, Spg21, Sfi1, Tmem167b, Dusp18, 4921536K21Rik, Rnaseh1, Ccni, 2010109A12Rik, Slc38a10, Dbt, Recql, Madd, Golt1b,
Hinfp, Prdm4, Pdcd11, Exosc6, Atp5mk, BC052040, Dyrk1b, Cog2, Cry1, Nagpa, Kif18b, Man2c1, Snrpc, Sf3b5, Cad, Jpt2, Slc61a1, Utp23, Gprin1, Snrpe, Tcof1, Hps1, Nol6, Faf1, Ap1g1,
Rnf44, Bdp1, Rad54l, Ndufv1, Tbcd, Larp4, Dhx40, Pcnt, Ccdc126, Sspn, Cdca8, Airim, Ndc1, Tbc1d23, Slf1, 2210408I21Rik, Proser1, Nhlrc3, Tut1, Wdr76, Mfap1a, Parpbp, Nup37, Eef1e1, Kpna2,
Svop, Gatad2a, Zfp668, E2f5, Mybbp1a, Cenpw, Ufm1, Cdc37, Sppl2b, Lsm7, Tfrc, Mettl4, Lactb, Sap130, Dynll1, Kif3b, Homer1, Imp4, Vma22, Arid4a, Zdhhc1, Trim37, Gpr137, Bad, Mob3c,
Ung, Asb1, Rtel1, C2cd5, Commd9, Maco1, Wdr31, Tbc1d22a, Timm50, Gtse1, Mrpl30, Mitd1, Prpf19, Lrp11, Trap1, Nuf2, Lsm2, Skic2, Nelfe, Dnaaf10, Pno1, Pias3, Dnajb12, Borcs5, Pik3r2,
Asb7, Aspm, Ankrd12, Sprtn, Exoc8, Lrpprc, Enkd1, 4933405L10Rik, Tmem216, Zfp672, Xpnpep3, St13, Aaas, Dmac2, Wdhd1, Socs4, Mcoln1, Prkab2, Nup188, Dolk, Farsa, Syf2, Dusp12, Denr, Cwc25,
Bub1b, Xpo5, Polh, Tbck, Aimp1, Nup35, Kmt2d, Pinx1, Rita1, Ddx54, Clptm1l, Tada2b, Cfap184, Yipf4, Exoc1, Dclre1b, Ap4b1, Immt, Elp1, Abitram, Os9, Coq9, Ciapin1, Spaca9, Ak8,
Ddx27, Spsb3, Rrs1, Nubp2, Serpinb6a, Slc38a12, Nat9, Klf11, Cops3, Serinc3, Urgcp, Ipo4, Frg1, Shmt1, Wdr7, Lsm1, Bag4, Fasn, Sirt2, Nfkbib, Aldoa, Vcf1, Mtnap1, C87436, Nudt2,
Kif24, Stam2, Slc49a4, Slc31a1, Kif11, Fkbp15, Capn7, Mri1, Zbtb40, Susd6, Nsfl1c, Txndc17, Med9, 4933427D14Rik, Mrps23, Usp38, Ndufa12, Tom1l2, Srp72, Drc3, Usp4, Sys1, Psma5, Rragc, Vac14,
Ptrhd1, Cenpo, Pdrg1, Ddx56, Cdk7, Thoc1, Rnaseh2b, Galk2, Rnasek, Sft2d3, Lpin1, Cops2, Atxn7l2, Fam53c, Polr1g, Slc25a46, Lonp2, Cherp, Sdhc, Mpz, Chrnb2, Trp53inp2, Mzf1, Nme7, Blzf1,
Rwdd1, Ddost, Smarcb1, Oxld1, Ccdc137, Stil, Chchd2l2, Rcc1l, Vps29, Rad9b, Ripk1, Rfc5, Gale, Wdr62, Gfod2, Zc3h3, Faap24, Nudcd3, Sec11c, Kdm4c, Vgf, Trub1, Rsph3b, Mettl2, Dhps,
Zmym6, Kmt5a, Haus6, Vps51, Fus, Cdk5rap3, Trip13, Tbc1d14, Brd9, Ilf3, Tmem9b, Ddx46, Cdk1, Zfp408, Sap30, Erlin1, Ect2, Ints4, Rfx1, Dolpp1, Cct8, Gcdh, Ttll9, Ptcd1, Mms22l,
Cpsf4, Med20, Gm20517, Bysl, Ccdc90b, Tbc1d15, AW549877, Yipf2, Timm29, Pfn2, Adpgk, Eaf2, Trappc9, Nup214, Taco1, Arhgap11a, Ptcd2, Mrps27, Nop14, Grk4, Luc7l, Efcab11, Ska3, Mrpl57, Pfkl,
Alad, Clpp, Polr2e, Slc39a11, Smn1, Snx8, Ube3c, Trub2, Per2, Kcnab2, Mcm3, Diaph3, Micos10, Sap30bp, Recql5, Atp6v1c1, Tctn3, Entpd1, Nudt9, Mrpl10, Lrrc46, Bbln, Polr3f, Dzank1, Ppp2r5c,
Actn3, Tmem198, Chpf, Zfp593, Uggt1, Disp2, Stx18, Akr1b1, Tspan4, Polr2l, Spire2, Tusc3, Nup58, Trp53rkb, Hbp1, Gnl2, Pibf1, Dis3, Zfp949, Wdr73, Ncbp2, Ncbp2as2, Mfn2, Ankrd54, Fam227b,
Dtwd1, Rrp1, Ttll5, Erg28, Slc25a16, Khdrbs1, Nagk, Dnajc6, Adck2, Coa8, Bag5, Rsph3a, Zdhhc24, Uspl1, Crebl2, Hectd3, Wdr46, Pfdn6, Nle1, Slc6a9, Twnk, Mrpl43, Ccdc134, Dus2, Ddx28,
Abcf1, Sqstm1, Arhgap33, Ubr5, Tchp, Atic, Kat6a, Mrpl58, Cep41, Rrm1, Myg1, Bbs2, Psmg2, Cep76, Eif2s1, Atp6v1d, Gpn2, Cdk11b, Fra10ac1, Dync2i1, Trim67, Zc3h8, Azin1, 9430015G10Rik, Hexa,
Commd10, Pbld2, Hnrnph3, Ift54, Txn2, Mrm3, Glod4, Hgh1, Ube2c, Clba1, Fbl, Tmem138, Cyb561a3, Pih1d2, Nkapd1, Mul1, Ddx11, Tmem222, Prdx1, Pgs1, Polr2b, Noa1, E2f3, Dlec1, Timm10,
Asmt, Cep170, Bin3, Saraf, Zfand2a, Brd3os, Tasp1, Atad5, Rgl2, Rhbdd2, Acat2, Ifrd2, Ddx50, Gmfb, Wiz, Efcab14, Spty2d1, Sdccag8, Med23, Lamtor5, Trappc10, Cdk20, Stat1, Pigu, Knl1

Factor: Sin3a (SIN3 transcription regulator family member A)
